Organism: Homo sapiens
Source: miEAA, miRPathDB Reactome mature

microRNAs (1):
- hsa-miR-935

microRNA set: Noncanonical activation of NOTCH3
